# AADN04000787.1

Organism: Gallus gallus
Source: miEAA, miRBase Chromosomes precursor

microRNAs (1):
- gga-mir-7478
